ACTA1 (Homo sapiens): relations recorded in MSigDB transcription factor motif sets

ACTA1 has its expression controlled by MEF2A; MSX1; MYOD1; NR1H3; PAX5; PITX2; REPIN1; RXRB; SP1; SRF; TBP; TCF3; TEAD1; TFAP4; UBP1; ZEB1.